microRNA set: RP11-1136G11.7
Species: Homo sapiens
Database: miEAA, NPInter mature

microRNAs (1):
- hsa-miR-106a-3p
